ZNF655 (zinc finger protein 655)
Homo sapiens, ChEA3 tissue library, liver

Content: genes co-expressed with the factor in samples of this tissue

Co-expressed genes (300):
DMTF1, LNPEP, SYNRG, CCNT2, KRIT1, N4BP2L2, ZKSCAN8, SCAF11, TTC14, PNISR, SMC5, MYSM1, NKTR, ZNF708, USP33, ATF7IP, PUM2, ZNF780B, TENT2, UBN2, ZSCAN30, PHC3, RP11-488L18.4, ZNF224, MON2,
OGA, SRSF11, ZNF117, ZNF621, TRIM52, LATS1, CASD1, YTHDC2, RELCH, MALT1, ZFC3H1, ZNF641, ZNF24, ZNF548, TUT4, USP47, RICTOR, ZC3H7A, RESF1, GIT2, CFLAR, SF3B1, FAM13B, BRAF, SPG11,
SETD2, GTF2I, FOXJ3, KANSL1L, CCDC14, DOCK5, CEP95, PRP4K, AP1G1, CREBZF, SECISBP2L, DDX17, AFF4, AGO4, ZNF841, BICRAL, TRIM33, ZNF493, HEATR5B, CARF, ARHGAP32, OTUD4, SS18, SMAD4, SENP6,
IKZF2, RC3H1, RBL2, MARCHF7, HP1BP3, ATG2B, POLI, ZNF767P, SPATA13, ERBIN, KANSL1, ZNF84, MKLN1, CLASP1, PTAR1, TNRC6A, NPHP3, RBBP6, RBM26, GK5, GOLGB1, ZNF507, SHPRH, TIA1, ZNF329,
RUFY3, OGT, GPATCH8, DICER1, ZNF91, NR2C2, MARF1, DDX5, ATXN7, DOP1A, ZNF266, SP3, BLTP1, ZNF445, ZNF10, HERC2P9, EMSY, CREBRF, CCDC186, KMT2C, SCAF8, ATXN1, ZRANB2, WASH5P, RASA1,
PCF11, ZNF37BP, ABI2, RALGAPB, CLINT1, AKAP9, SRSF5, XRN1, LYST, SETX, ATM, SRRM2, LEMD3, SENP7, DDX6, SUGP2, INTU, AFF1, DNAJC10, DMXL1, REV1, ANKRD17, EPC1, TRPM7, TMEM131,
MRTFB, SFT2D2, FSIP2, ELF2, PPP1R12B, SP1, MAP4K3, USP25, CLK4, RBM25, ZBTB11, ZBTB37, WAC, AGO3, VPS13B, ARID2, TRMT13, ARAP2, ZNF441, RBM28, TASOR2, MAP3K2, MED13, ZKSCAN1, HNRNPDL,
ANKIB1, RBM39, CHD9, HAUS3, PRPF38B, ZNF700, ZNF721, RGPD6, ZNF875, SLC16A7, CPSF6, TNKS2, TTC17, ZDHHC17, SREK1, PEX1, ZNF431, TPP2, POGZ, KPNA1, RBM33, FNBP4, ZNF439, MEF2A, KRABD5,
ZC3H11A, APC, UBE4A, SNX19, ZFP30, SOS1, DHX36, FAM111A, BRWD1, ZNF737, ZC3H14, C2CD5, MAGI3, MED23, CDK13, EFCAB14, ZNF217, NF1, USP53, PAPOLA, WDR11, FBXO11, ZNF789, ZFP62, SPEF2,
ZNF419, TBCK, HELB, CHD1, BTAF1, KMT2A, PHF20L1, ZNF107, AFTPH, CFAP69, ZNF440, PTPN4, STAM2, CTNND1, REV3L, AHSA2P, MSL2, FRS2, PATJ, ADAMTSL3, ZNF225, LRIG2, AFDN, TNKS, KPNA5,
ZDHHC21, NSD3, DPY19L3, VPS13D, NPEPPS, RNPC3, SYNE2, NPIPB9, ARGLU1, ATAD2B, EPM2AIP1, FRK, PCM1, ODF2L, GOLGA8B, ICE2, BCLAF1, EPB41L4A, INO80D, GPBP1, RAPGEF6, RCOR3, SYTL2, NFAT5, MARCHF6,
SLF2, CCDC39, ZSCAN25, ZNF615, ZNF235, SMAD5, CTD-2623N2.3, ZMYND11, SON, ZNF292, ZNF264, TJP1, UBR3, LSM14A, SACM1L, ZNF207, CNOT2, ZNF736, ATP9B, ZNF160, NHLRC2, ZNF274, GATAD1, SLFN12L, UBE3A
